Organism: Homo sapiens
Source: Enrichr library Rummagene signatures
Set type: gene sets mined from supplementary tables of open-access papers
Resource: https://rummagene.com/

Labelled up (51):
- CLMN (calmin)
- AUTS2 (activator of transcription and developmental regulator AUTS2)
- TET1 (tet methylcytosine dioxygenase 1)
- ADAMTS15 (ADAM metallopeptidase with thrombospondin type 1 motif 15)
- ZC2HC1C (zinc finger C2HC-type containing 1C)
- INSL6 (insulin like 6)
- ACAA1 (acetyl-CoA acyltransferase 1)
- DIXDC1 (DIX domain containing 1)
- FAM53B (family with sequence similarity 53 member B)
- MTSS1 (MTSS I-BAR domain containing 1)
- PTPN23 (protein tyrosine phosphatase non-receptor type 23)
- DACT1 (dishevelled binding antagonist of beta catenin 1)
- ASAP3 (ArfGAP with SH3 domain, ankyrin repeat and PH domain 3)
- TCEAL3 (transcription elongation factor A like 3)
- NYNRIN (NYN domain and retroviral integrase containing)
- SMAD9 (SMAD family member 9)
- WDR45 (WD repeat domain 45)
- PHIP (PHIP subunit of CUL4-Ring ligase complex)
- GPR156 (G protein-coupled receptor 156)
- ZNF467 (zinc finger protein 467)
- GPR173 (G protein-coupled receptor 173)
- RSPO2 (R-spondin 2)
- DENND4A (DENN domain containing 4A)
- WNT16 (Wnt family member 16)
- SKIDA1 (SKI/DACH domain containing 1)
- CACNB3 (calcium voltage-gated channel auxiliary subunit beta 3)
- RGMA (repulsive guidance molecule BMP co-receptor a)
- ARTN (artemin)
- RASL11B (RAS like family 11 member B)
- NFIX (nuclear factor I X)
- LRRC75B (leucine rich repeat containing 75B)
- ARMCX6 (armadillo repeat containing X-linked 6)
- OSR1 (odd-skipped related transcription factor 1)
- EFNA4 (ephrin A4)
- IFFO1 (intermediate filament family orphan 1)
- CBX8 (chromobox 8)
- MAGED1 (MAGE family member D1)
- MXD1 (MAX dimerization protein 1)
- MMP11 (matrix metallopeptidase 11)
- ATG16L2 (autophagy related 16 like 2)
- ABCA1 (ATP binding cassette subfamily A member 1)
- RIN2 (Ras and Rab interactor 2)
- GAS1 (growth arrest specific 1)
- KCNE4 (potassium voltage-gated channel subfamily E regulatory subunit 4)
- MEGF9 (multiple EGF like domains 9)
- TCEAL5 (transcription elongation factor A like 5)
- CLK3 (CDC like kinase 3)
- LAMB2 (laminin subunit beta 2)
- PIAS1 (protein inhibitor of activated STAT 1)
- BMF (Bcl2 modifying factor)
- FAT4 (FAT atypical cadherin 4)

Gene list: PMC4450512-elife07186s003.xlsx-4hrPDGF-PDGF-PD Up
Study: PMC4450512
